PSMD5
Homo sapiens, miEAA, NPInter mature

microRNAs (11):
- hsa-miR-125a-3p
- hsa-miR-627-5p
- hsa-miR-125b-5p
- hsa-miR-424-3p
- hsa-miR-517-5p
- hsa-miR-331-3p
- hsa-miR-4319
- hsa-miR-556-3p
- hsa-miR-182-3p
- hsa-miR-339-5p
- hsa-miR-92a-1-5p
